# response to water-immersion restraint stress

Organism: Homo sapiens
Source: miEAA, miRPathDB GO Biological process mature

microRNAs (6):
hsa-miR-223-3p, hsa-miR-499a-5p, hsa-miR-222-3p, hsa-miR-221-3p, hsa-miR-29a-3p, hsa-miR-26a-5p
